Transcription factor: NFIL3 (nuclear factor, interleukin 3 regulated)
Species: Homo sapiens
Database: ChEA3 tissue library, brain
Content: genes co-expressed with the factor in samples of this tissue

Co-expressed genes (300):
UBTFL2, C2orf78, RP11-599B13.9, CTD-2134P3.2, TMEM252, OR4K11P, RP1-172B20.6, TRGVB, RP11-175B9.2, RP11-323A7.1, OR2W1, TSKS, AC018634.9, PAGE4, RP11-453N3.1, SLC25A31, RP11-353N4.5, NRADDP, MIOXP1, STAT4, TAAR3P, RPS16P5, RP11-57B24.2, RP11-477L16.2, BNIP3P35,
TRIM17, IRF5P1, RP1-253B10.2, GSC2, DYRK3, CLK4, SERPINA5, MINDY3, BTN1A1, FAM13A, SERPINA11, PABPC1P3, RP11-250H24.6, OR1L1, NDUFB4P3, RPL29P28, DDX43, ESRP2, DMRT1, DEPDC4, RPL23AP23, CYCSP10, SEPTIN14P4, RP11-454L9.2, RPS3AP44,
RP11-436M15.1, RP1, PDCD6IPP2, DDX50P1, SPINK8, CLK1, MTND2P38, ARRDC3, TEAD3, STAG3L2, IRAK1BP1, CTBP2P4, CTSLP8, DUSP11, ZNF22, C3orf22, PPP1R21, C3orf49, GUSBP12, RP11-953B20.2, PRR13P2, FYB2, RP11-674E16.1, STRIP1, CXorf49,
CXorf49B, CES1P1, RP1-142F18.2, H3-3B, NBPF8, HSP90AA1, TMEM237, CHORDC1, KLF11, PELI2, VRK1, NKPD1, ADAMTS6, RP11-2J18.1, FOXN4, ATP5MC1P8, TBC1D28, TUBAP4, HS2ST1, NPIPA5, MAPK6, ANKEF1, CTSC, RP11-15J10.1, SKIC8,
FGD6, LIMS3, RP11-1042B17.2, ATP5PBP1, RP11-91K8.2, TRA2A, CKS2, KYAT3, OR5F2P, RGSL1, TRIM61, UGT2B29P, PPIE, UGT2A1, PRPF3, AC007919.19, RSL24D1P8, ZNF397, TAS2R20, AC109829.2, RP11-393I2.2, GUCY2F, RP11-490K7.4, RP11-536C10.12, RGS22,
CERS3, ZNF776, GPR135, APPL2, FAM231D, AE000660.4, BNIP3L, RPL23AP58, MLLT10, G6PC1, OR8B4, SPMIP2, TCL1A, MTPAP, AC066615.1, OR8B6P, ANO7L1, FCRLA, CFAP144P1, ZNF326, MTF2, RP11-131O15.2, RP11-236P24.1, FOXG1, BNC2,
PIK3R4, LRRC18, TRIM60P14, PLEKHF2, EPHA1, RBM14-RBM4, EFHC1, TTC39C, ZNF814, RP11-192H23.4, DENND4B, ZNF101P2, AC087650.1, OTX1, PPP2R5E, RP11-102M11.1, TCF7L1, ABCB4, CTD-2554C21.2, RP4-639J15.2, F13B, OR51B8P, HERPUD2, WTAP, AC073333.1,
PHIP, RAB2B, KRT27, NFIA, ADGB, FAAHP1, AC108938.5, RSRC2, ABCG5, ZNF292, SLC22A2, FAT4, LRRC38, HMGA2, RP11-317B17.3, DUSP10, NPAP1, NDUFAF5, TOB1, NFIB, CATSPER1, ADAM3B, DHX33, RP11-1148O4.1, COPZ1,
RP11-271C24.3, GPR171, BCL11A, TM4SF20, RP11-591L14.2, ANKRD22, PCF11, VN2R19P, TUBE1, TERB2, CTD-2179L22.1, FOS, UHRF2, DSN1, RP11-169K19.1, RACGAP1, ZNF660, CBLB, CCNT1, RPL23AP30, TTC6, RP11-56H16.1, MTX3, SUCLG2P4, POLR2H,
SYDE2, KCNMB3, STMN1, DNAJB13, RP5-875O13.6, IGSF9, RP11-231C14.6, NANOGNBP3, ZNF738, OTUD6A, BCHE, RP11-642E20.2, SLC5A1, CTD-2349B8.1, ZNF286B, CENPQ, AC016142.1, AC104981.1, AL133335.1, INSL6, SMIM35, EPS15P1, CASP10, PSMD7P1, SLFN13,
PRORP, CTB-50L17.2, RP11-145A3.4, GIPR, AC011406.2, NAT16, AC008810.1, AL135745.1, KRT18P14, AC068538.2, TM2D3, RPSAP40, CPXM2, SLCO3A1, ZNF74, AL137860.1, COLEC11, IRF2BP2, KANSL2, FOXC2, ZNF486, TAF3, SYNE2, EXOSC10, MARK2P10,
HLTF, OR4T1P, SON, RP11-526A4.1, NCAPD3, GCSAML, RP11-139K1.2, ARX, EBLN2, ZNF609, SPEN, NOP58, FHOD1, SLC25A5P2, ERV3-1, C16orf78, SULT1A3, LBX2, CYP3A43, NEUROD6, BCL2L2-PABPN1, RP11-169L17.3, EGR1, GLYATL1P2, PNPLA1
